Gene list: PUBERTAL ANTHROPOMETRICS
Species: Homo sapiens
Database: Enrichr library GWAS Catalog 2025
Set type: genes mapped to variants associated with a trait
Resource: https://www.ebi.ac.uk/gwas

Genes (28):
- DLEU7 (deleted in lymphocytic leukemia 7)
- LIN28B (lin-28 RNA binding posttranscriptional regulator B)
- TMEM38B (transmembrane protein 38B)
- BMP3 (bone morphogenetic protein 3)
- DAB1 (DAB adaptor protein 1)
- ILRUN (inflammation and lipid regulator with UBA-like and NBR1-like domains)
- ZNF483 (zinc finger protein 483)
- MAPK3 (mitogen-activated protein kinase 3)
- NUCKS1 (nuclear casein kinase and cyclin dependent kinase substrate 1)
- ADCY3 (adenylate cyclase 3)
- RAB29 (RAB29, member RAS oncogene family)
- DDX55 (DEAD-box helicase 55)
- SOCS2 (suppressor of cytokine signaling 2)
- CD82 (CD82 molecule)
- DNAJC27 (DnaJ heat shock protein family (Hsp40) member C27)
- HLA-DRA (major histocompatibility complex, class II, DR alpha)
- TRPM3 (transient receptor potential cation channel subfamily M member 3)
- GRM6 (glutamate metabotropic receptor 6)
- TNNI3K (TNNI3 interacting kinase)
- YAP1 (Yes1 associated transcriptional regulator)
- MAMSTR (MEF2 activating motif and SAP domain containing transcriptional regulator)
- MICA (MHC class I polypeptide-related sequence A)
- H4C16 (H4 histone 16)
- VGLL3 (vestigial like family member 3)
- POMC (proopiomelanocortin)
- PRKG2 (protein kinase cGMP-dependent 2)
- VARS2 (valyl-tRNA synthetase 2, mitochondrial)
- TAP2 (transporter 2, ATP binding cassette subfamily B member)
